Organism: Homo sapiens
Source: Enrichr library Rummagene kinases
Set type: gene sets mined from supplementary tables of open-access papers
Resource: https://rummagene.com/

Genes (39):
- TSC2 (TSC complex subunit 2)
- TCF7L2 (transcription factor 7 like 2)
- SUFU (SUFU negative regulator of hedgehog signaling)
- SYK (spleen associated tyrosine kinase)
- TSC1 (TSC complex subunit 1)
- TRIP11 (thyroid hormone receptor interactor 11)
- TLR4 (toll like receptor 4)
- TLX1 (T cell leukemia homeobox 1)
- VHL (von Hippel-Lindau tumor suppressor)
- TNFRSF14 (TNF receptor superfamily member 14)
- TSHR (thyroid stimulating hormone receptor)
- TRRAP (transformation/transcription domain associated protein)
- TCF12 (transcription factor 12)
- UBR5 (ubiquitin protein ligase E3 component n-recognin 5)
- TCF7L1 (transcription factor 7 like 1)
- TET1 (tet methylcytosine dioxygenase 1)
- WAS (WASP actin nucleation promoting factor)
- THBS1 (thrombospondin 1)
- SYNE1 (spectrin repeat containing nuclear envelope protein 1)
- TRIM24 (tripartite motif containing 24)
- TAF1 (TATA-box binding protein associated factor 1)
- TET2 (tet methylcytosine dioxygenase 2)
- TIMP3 (TIMP metallopeptidase inhibitor 3)
- TFE3 (transcription factor binding to IGHM enhancer 3)
- TCL1A (TCL1 family AKT coactivator A)
- TNK2 (tyrosine kinase non receptor 2)
- TGFBR2 (transforming growth factor beta receptor 2)
- TCF3 (transcription factor 3)
- TRIM33 (tripartite motif containing 33)
- TBX22 (T-box transcription factor 22)
- TNFAIP3 (TNF alpha induced protein 3)
- TAL1 (TAL bHLH transcription factor 1, erythroid differentiation factor)
- TGM7 (transglutaminase 7)
- USP9X (ubiquitin specific peptidase 9 X-linked)
- TOP1 (DNA topoisomerase I)
- UGT1A1 (UDP glucuronosyltransferase family 1 member A1)
- TAF1L (TATA-box binding protein associated factor 1 like)
- TP53 (tumor protein p53)
- TPR (translocated promoter region, nuclear basket protein)

Gene list: PMC5347768-oncotarget-07-83270-s002.docx-0-STK36 STK36
Study: PMC5347768
